Gene set: TG(24:1(15Z)/22:6(4Z,7Z,10Z,13Z,16Z,19Z)/18:2(9Z,12Z))
Species: Homo sapiens
Database: Harmonizome dataset HMDB Metabolites of Enzymes
Link: http://www.hmdb.ca/metabolites/HMDB52366
Set type: metabolite
Association: protein-metabolite associations by manual literature curation
Measurement: association by literature curation

Genes (34):
- APOA1 (apolipoprotein A1)
- APOA4 (apolipoprotein A4)
- APOA5 (apolipoprotein A5)
- APOB (apolipoprotein B)
- APOC3 (apolipoprotein C3)
- APOE (apolipoprotein E)
- CD36 (CD36 molecule (CD36 blood group))
- CEL (carboxyl ester lipase)
- CES1 (carboxylesterase 1)
- CETP (cholesteryl ester transfer protein)
- CPT1A (carnitine palmitoyltransferase 1A)
- CPT1B (carnitine palmitoyltransferase 1B)
- CPT2 (carnitine palmitoyltransferase 2)
- DGAT1 (diacylglycerol O-acyltransferase 1)
- DGAT2 (diacylglycerol O-acyltransferase 2)
- LIPA (lipase A, lysosomal acid type)
- LIPC (lipase C, hepatic type)
- LIPE (lipase E, hormone sensitive type)
- LIPF (lipase F, gastric type)
- LIPG (lipase G, endothelial type)
- LPL (lipoprotein lipase)
- MGLL (monoglyceride lipase)
- MOGAT1 (monoacylglycerol O-acyltransferase 1)
- MOGAT2 (monoacylglycerol O-acyltransferase 2)
- MOGAT3 (monoacylglycerol O-acyltransferase 3)
- MTTP (microsomal triglyceride transfer protein)
- P4HB (prolyl 4-hydroxylase subunit beta)
- PLB1 (phospholipase B1)
- PNLIP (pancreatic lipase)
- PNLIPRP1 (pancreatic lipase related protein 1)
- PNLIPRP2 (pancreatic lipase related protein 2 (gene/pseudogene))
- PNPLA3 (patatin like domain 3, 1-acylglycerol-3-phosphate O-acyltransferase)
- PNPLA4 (patatin like domain 4, phospholipase and triacylglycerol lipase)
- SLC27A1 (solute carrier family 27 member 1)
